# Melanosis coli

Organism: Homo sapiens
Source: DisGeNET, all sources
Class: Disease or Syndrome

Score below 0.1, mostly text-mined (22):
ALDH2 NRAS RET APEX1 AQP8 BRAF CSF2 CYP3A4 EDN1 GNG5 HGF LAMC2 MET OGG1 PDCD1 MAPK8 PSMC6 UGT2B15 XRCC1 IKBKG OSMR UGT2B11

UMLS: C0221391
